Disease: lipodystrophy
Species: Danio rerio
Database: Alliance of Genome Resources disease annotations
Description: A connective tissue disease that is characterized by marked reduction, absence, and/or the redistribution of adipose tissue.
Identifier: DOID:811
Synonyms: lipodystrophies
Parent terms: is a lipid metabolism disorder; is a connective tissue disease; is a Metabolic Skin Diseases
Child terms with annotated genes: proteasome-associated autoinflammatory syndrome (10); complete generalized lipodystrophy (10); partial lipodystrophy (14); mandibuloacral dysplasia type A lipodystrophy (1); mandibuloacral dysplasia type B lipodystrophy (1); lipoatrophic diabetes mellitus (1); Polycystic Lipomembranous Osteodysplasia with Sclerosing Leukoencephaly (1)
Evidence codes: IEA electronic annotation

Associated genes (15):
- agpat2 (1-acylglycerol-3-phosphate O-acyltransferase 2 (lysophosphatidic acid acyltransferase, beta)): implicated via orthology, IEA based on AGPAT2 (Hsa)
- atp6v0d1 (ATPase H+ transporting V0 subunit d1): implicated via orthology, IEA based on Atp6v0d1 (Mmu)
- bscl2 (BSCL2 lipid droplet biogenesis associated, seipin): implicated via orthology, IEA based on BSCL2 (Hsa), seip-1 (Cel)
- bscl2l (BSCL2 lipid droplet biogenesis associated, seipin, like): implicated via orthology, IEA based on BSCL2 (Hsa), seip-1 (Cel)
- ccl38.1 (chemokine (C-C motif) ligand 38, duplicate 1): marker via orthology, IEA based on CCL2 (Hsa)
- ccl38.6 (chemokine (C-C motif) ligand 38, duplicate 6): marker via orthology, IEA based on CCL2 (Hsa)
- ebf1a (EBF transcription factor 1a): implicated via orthology, IEA based on Ebf1 (Mmu)
- ebf1b (EBF transcription factor 1b): implicated via orthology, IEA based on Ebf1 (Mmu)
- lmna (lamin A): implicated via orthology, IEA based on LMNA (Hsa)
- lpin1a (lipin 1a): implicated via orthology, IEA based on Lpin1 (Mmu)
- lpin1b (lipin 1b): implicated via orthology, IEA based on Lpin1 (Mmu)
- mipepa (mitochondrial intermediate peptidase a): implicated via orthology, IEA based on Mipep (Mmu)
- mipepb (mitochondrial intermediate peptidase b): implicated via orthology, IEA based on Mipep (Mmu)
- pparg (peroxisome proliferator-activated receptor gamma): implicated via orthology, IEA based on PPARG (Hsa)
- srebf1 (sterol regulatory element binding transcription factor 1): implicated via orthology, IEA based on SREBF1 (Hsa)

Further genes annotated to more specific terms (27):
- psmg2 (proteasome (prosome, macropain) assembly chaperone 2)
- pcyt1ab (phosphate cytidylyltransferase 1A, choline b)
- cavin1a (caveolae associated protein 1a)
- psmb11b (proteasome 20S subunit beta 11b)
- notch3 (notch receptor 3)
- lmnl3 (lamin L3)
- lmnb2 (lamin B2)
- cidec (cell death inducing DFFA like effector c)
- psmb5 (proteasome 20S subunit beta 5)
- psmb10 (proteasome 20S subunit beta 10)
- lipeb (lipase E, hormone sensitive type b)
- pcyt1aa (phosphate cytidylyltransferase 1A, choline a)
- psmb9a (proteasome 20S subunit beta 9a)
- cavin1b (caveolae associated protein 1b)
- lipea (lipase E, hormone sensitive type a)
- adra2a (adrenoceptor alpha 2A)
- rarres3l (retinoic acid receptor responder 3-like)
- psmb9b (proteasome 20S subunit beta 9b)
- pomp (proteasome maturation protein)
- psmb11a (proteasome 20S subunit beta 11a)
- zmpste24 (zinc metallopeptidase, STE24 homolog)
- plin1 (perilipin 1)
- lmnb1 (lamin B1)
- tyrobp (transmembrane immune signaling adaptor TYROBP)
- psmb4 (proteasome 20S subunit beta 4)
- cav1 (caveolin 1)
- psmb8a (proteasome 20S subunit beta 8A)
